SOX7 (SRY-box transcription factor 7)
Homo sapiens, ChEA3 tissue library, skin

Content: genes co-expressed with the factor in samples of this tissue

Co-expressed genes (300):
MAPK13, OTX1, ZBTB7C, DLX5, SH3RF2, ESRP1, NCCRP1, LPAR5, MAL2, ZNF750, TTC22, TP63, SDR42E1, MAST4, LRATD1, PTK6, CDC50B, MFSD6, BLNK, ATP6V1C2, ALDH3B2, KLF5, PPP1R13B, BARX2, ABLIM1,
SACK1C, MXD1, NECTIN1, DLX3, CHMP4C, ALOX12B, CDS1, KCTD1, MPZL2, KLF3, BPIFC, CSTA, PRRG4, ALDH2, PERP, TP53AIP1, GSDMA, LY6G6C, ARG1, SGPP2, CKMT1B, WFDC5, PROM2, ESRP2, CASP14,
CCDC120, MUC15, IL22RA1, CERS3, PAK6, CDSN, IQANK1, DOCK9, ITM2B, KRT1, EPHX3, AQP3, PPP1R14C, KIAA1671, TPD52, PLBD1, DUOXA1, CMIP, PLA2G4D, PIK3C2B, UNC93A, RAB25, LCE1E, CLCA2, KPLCE,
MBOAT2, TGM5, CKMT1A, YBX3, GRHL2, INAVA, CRYBG1, NECTIN4, MYO6, MPP7, SERPINB13, TMEM184A, GJB2, KLK1, CCNI, RAB10, SDR16C5, TRIM29, TRIM7, CCDC6, SERPINB5, PGLYRP3, ANKRD22, SLC28A3, ZNF185,
GPT2, LYPD3, PARD6G, GAREM1, TACSTD2, NIPAL1, DUOX1, KRT78, DAPL1, CXCL14, IL20RA, FAM110C, NDRG4, HOMER2, ELOVL7, FBXO45, MAFB, SLAIN2, LGALSL, NIPAL2, RP11-599B13.9, JAG1, NIPAL4, SEMA4A, PLA2G4E,
LAD1, ZNF385A, GPR157, IL36RN, FOXN1, ELOVL4, C1orf210, PSORS1C2, GRHL3, TMEM79, TJP1, SLC39A2, PTPN3, KPRP, LCE2A, TTC39B, MCUR1, ERN1, XG, CTNNBIP1, IL1RN, CXCL16, KLK11, CIDEB, CREG1,
IL18, RAB3D, MAP7, THEM5, HOOK1, TUFT1, STK24, BHLHE40, TMEM254, NMU, CALML3, EGR3, SLC15A1, ARHGEF35, CYP26B1, LTB4R, CWH43, TMEM154, ERMP1, DEFB1, TUBA4A, RASSF9, BMP7, CLDN1, LCE6A,
PTPN12, CD9, BDH1, LORICRIN, GRHL1, RAB6A, YWHAZ, ALOXE3, JUP, IFNLR1, PRG4, ENDOU, GPX3, KLF8, EFCAB14, RAPGEFL1, MICAL2, ACER1, TPRG1, PPP2R2C, SPAG1, DSC3, CLIP1, MYZAP, CYP4F22,
IL36B, SYTL1, CLINT1, BSPRY, PLEKHA1, RIPK4, SCNN1A, NMNAT3, EMB, ANXA9, C6orf132, MTSS1, ZFP36L1, EMP2, ATG9B, GNAI1, THBD, ARHGAP32, WIPF2, LNX2, PTBP3, PPP1R13L, TINCR, SP6, AC025335.1,
DLL1, ANO1, RNF144B, ZBTB7A, CAPNS2, SERTAD4, SEMA4B, ATP1B3, GLTP, NOD2, LRRC1, GCH1, SLC5A1, PCP4L1, KIAA1217, FABP5, PGLYRP4, PNPLA1, FAM25A, DDI2, BNIPL, PDCD4, PRXL2A, AFTPH, LRRC8B,
P2RY1, GRIP1, KLF10, BICDL2, PLEKHF2, ADGRF4, ESYT3, PKP1, GPBP1L1, AADACL2, TET3, CDH1, HPSE, ATP2C2, ALS2CL, WWC1, ALDH3A1, FAM135A, SLC31A2, EFNA3, ENTPD3, LYPD5, DAAM1, FGFR2, MANSC1,
CELSR2, GSDMC, FZD6, ZNF706, CELSR1, VPS36, SACK1H, ST6GALNAC2, PTP4A1, RCOR1, PIP4K2C, MOB3B, GATA3, GDPD3, CLCA4, PAQR7, SH3YL1, ABCG1, PRSS16, OCLN, ARHGEF4, ABI1, TMOD3, NDFIP2, ARHGAP27
